Organism: Danio rerio
Source: FishEnrichr library GO Biological Process 2018
Set type: genes annotated to a Gene Ontology biological process

Genes (51):
adcyap1a, adcyap1b, bmp5, ccl19a, ccl19b, ccl34b, ccl35, ccl36, ccl38, ccl39.6, ccl44, cd44a, cds1, cds2, ek1, epha3, epha4a, epha4b, epha4l, epha6, epha7, epha8, fgfr2, fgfr3, fgfr4,
garem1, gpr183a, igf1ra, igf1rb, insra, insrb, kdr, kdrl, kita, kitb, LOC101884623, ltk, mertka, mst1rb, musk, ntrk2a, ntrk2b, ntrk3a, ntrk3b, pdgfc, pdgfd, ror1, ror2, ros1, ryk,
tek

Gene set: positive regulation of MAPK cascade (GO:0043410)
